# MP_LETHALITY_AT_WEANING

Organism: Mus musculus
Source: MSigDB 2026.2.Mm, Mammalian Phenotype Ontology

premature death at weaning age, often due to the inability to make the transition to solid food

Members (86):
Relb Sfn Cacna1a Reln Scn1b Stx1a Bcl11b Atp8a2 Myo5a Nemf Gfus Clcn3 Tgfb1 Ercc1 Bckdk Sema3a Nes Plcb1 Fgf9 Slc5a1 Slc35c1 Pax8 Plp1 Hoxa2 Sox10
Dnah5 Psap Tal2 Dsg3 Rora Ednrb Map3k11 Dock1 Fgfr3 Stambp Elp2 Zfp423 Cntnap1 Vax1 Gsx1 Tmeff2 Slc17a7 Vipr1 Hpse2 Hcn2 Trpv4 Kcnj6 Gabrb3 Pfkm Ccr10
Lpin1 Mmp14 Dph1 Neb Htr2c Gabrg2 Dab1 Pax5 Cntn1 Slc6a5 Dnm2 Slc9a1 Grid2 Ercc4 Twsg1 Tshr Kit Syt2 Foxp3 Nfix Ptprc Snap91 Sirt6 Dbi Tarbp2
Itpr1 Pah Stat1 Hey2 Colq Egr2 Ostm1 Asnsd1 Pmp22 Ctsd Zbtb20

Exact source: MP:0008569
